neuromyelitis optica
Drosophila melanogaster, Alliance of Genome Resources disease annotations

A central nervous system disease characterized by inflammation of the optic nerve (optic neuritis) and inflammation of the spinal cord (myelitis).

Identifier: DOID:8869
Synonyms: Devic's disease; Devic's neuromyelitis optica; Devic's syndrome; Devic disease; Devic neuromyelitis optica; Devic neuromyelitis opticas
Parent terms: is a autoimmune disease of peripheral nervous system; is a transverse myelitis; is a optic neuritis
Evidence codes: IEA electronic annotation

Associated genes (19):
- bib (big brain): implicated via orthology, IEA based on AQP4 (Hsa)
- Cht10 (Chitinase 10): marker via orthology, IEA based on CHI3L1 (Hsa), CHIT1 (Hsa)
- Cht11 (Chitinase 11): marker via orthology, IEA based on CHIT1 (Hsa)
- Cht2 (Chitinase 2): marker via orthology, IEA based on CHIA (Hsa)
- Cht4 (Chitinase 4): marker via orthology, IEA based on CHIA (Hsa)
- Cht5 (Chitinase 5): marker via orthology, IEA based on CHIA (Hsa)
- Cht7 (Chitinase 7): marker via orthology, IEA based on CHI3L1 (Hsa), CHIA (Hsa), CHIT1 (Hsa)
- Cht8 (Chitinase 8): marker via orthology, IEA based on CHIA (Hsa), CHIT1 (Hsa)
- Cht9 (Chitinase 9): marker via orthology, IEA based on CHI3L1 (Hsa), CHIA (Hsa)
- Drip (drip): implicated via orthology, IEA based on AQP4 (Hsa)
- Eglp1 (Entomoglyceroporin 1): implicated via orthology, IEA based on AQP4 (Hsa)
- Eglp2 (Entomoglyceroporin 2): implicated via orthology, IEA based on AQP4 (Hsa)
- Eglp4 (Entomoglyceroporin 4): implicated via orthology, IEA based on AQP4 (Hsa)
- Idgf1 (Imaginal disc growth factor 1): marker via orthology, IEA based on CHI3L1 (Hsa)
- Idgf2 (Imaginal disc growth factor 2): marker via orthology, IEA based on CHI3L1 (Hsa)
- Idgf3 (Imaginal disc growth factor 3): marker via orthology, IEA based on CHI3L1 (Hsa)
- Idgf4 (Imaginal disc growth factor 4): marker via orthology, IEA based on CHI3L1 (Hsa)
- Idgf5 (Imaginal disc growth factor 5): marker via orthology, IEA based on CHI3L1 (Hsa)
- Idgf6 (Imaginal disc growth factor 6): marker via orthology, IEA based on CHI3L1 (Hsa)
